Set: Hematologic Tests
Species: Homo sapiens
Database: Enrichr library PhenGenI Association 2021
Set type: genes mapped to variants associated with a trait
Resource: https://www.ncbi.nlm.nih.gov/gap/phegeni

Genes (12):
LOC644919 EDEM2 MYH15 RPL17P37 CD82 PROCR NKX1-2 SUDS3 PCGF3 LHPP MYH7B F5
